# SUMOylation

Organism: Homo sapiens
Source: Harmonizome dataset Reactome Pathways 2014
Set type: pathway

The process in which a SUMO protein (small ubiquitin-related modifier) is conjugated to a target protein via an isopeptide bond between the carboxyl terminus of SUMO with an epsilon-amino group of a lysine residue of the target protein. (Gene Ontology, GO_0016925)

Genes (9):
SENP2, UBE2I, UBA2, SUMO1, SENP1, SUMO2, SUMO3, SAE1, SENP5

Link: http://www.reactome.org/PathwayBrowser/#/R-HSA-2990846
